primary coenzyme Q10 deficiency 8
Xenopus tropicalis, Alliance of Genome Resources disease annotations

A primary coenzyme Q10 deficiency that has material basis in an autosomal recessive mutation of the COQ7 gene on chromosome 16p12.3.

Identifier: DOID:0070245
Synonyms: coenzyme Q10 deficiency-8; COQ10D8
Parent terms: is a coenzyme Q10 deficiency disease
Evidence codes: IEA electronic annotation

Associated genes (1):
- coq7 (coenzyme Q7 homolog, ubiquinone): implicated via orthology, IEA based on CAT5 (Sce), COQ7 (Hsa)
